Organism: Homo sapiens
Source: miEAA, GO Annotations indirect mature

microRNAs (408):
hsa-let-7a-5p, hsa-let-7b-5p, hsa-let-7c-5p, hsa-let-7e-5p, hsa-miR-1-3p, hsa-miR-100-3p, hsa-miR-100-5p, hsa-miR-101-3p, hsa-miR-103b, hsa-miR-106a-5p, hsa-miR-106b-3p, hsa-miR-106b-5p, hsa-miR-1178-3p, hsa-miR-1180-3p, hsa-miR-1200, hsa-miR-1226-3p, hsa-miR-1227-3p, hsa-miR-1228-3p, hsa-miR-1234-3p, hsa-miR-124-3p, hsa-miR-1245b-3p, hsa-miR-1245b-5p, hsa-miR-125a-3p, hsa-miR-125b-1-3p, hsa-miR-1265,
hsa-miR-1271-5p, hsa-miR-1273h-5p, hsa-miR-1277-5p, hsa-miR-128-3p, hsa-miR-1285-3p, hsa-miR-129-5p, hsa-miR-1302, hsa-miR-1304-3p, hsa-miR-130a-3p, hsa-miR-130a-5p, hsa-miR-130b-3p, hsa-miR-132-3p, hsa-miR-1343-5p, hsa-miR-136-5p, hsa-miR-138-2-3p, hsa-miR-142-5p, hsa-miR-144-3p, hsa-miR-144-5p, hsa-miR-1468-3p, hsa-miR-149-3p, hsa-miR-149-5p, hsa-miR-150-5p, hsa-miR-153-3p, hsa-miR-17-5p, hsa-miR-181b-2-3p,
hsa-miR-181b-3p, hsa-miR-182-5p, hsa-miR-1827, hsa-miR-183-5p, hsa-miR-186-5p, hsa-miR-18a-3p, hsa-miR-190a-3p, hsa-miR-191-3p, hsa-miR-1910-3p, hsa-miR-1914-3p, hsa-miR-192-5p, hsa-miR-193b-3p, hsa-miR-196a-3p, hsa-miR-1972, hsa-miR-1976, hsa-miR-19a-3p, hsa-miR-19b-3p, hsa-miR-205-3p, hsa-miR-20a-5p, hsa-miR-20b-5p, hsa-miR-214-3p, hsa-miR-214-5p, hsa-miR-215-3p, hsa-miR-215-5p, hsa-miR-218-5p,
hsa-miR-224-3p, hsa-miR-2278, hsa-miR-2392, hsa-miR-23a-3p, hsa-miR-23b-3p, hsa-miR-23c, hsa-miR-24-3p, hsa-miR-2681-3p, hsa-miR-2682-3p, hsa-miR-27a-5p, hsa-miR-296-3p, hsa-miR-298, hsa-miR-29a-5p, hsa-miR-301a-3p, hsa-miR-301b-3p, hsa-miR-3065-5p, hsa-miR-30a-5p, hsa-miR-30b-3p, hsa-miR-30c-1-3p, hsa-miR-30c-2-3p, hsa-miR-31-3p, hsa-miR-31-5p, hsa-miR-3120-3p, hsa-miR-3120-5p, hsa-miR-3121-3p,
hsa-miR-3122, hsa-miR-3135a, hsa-miR-3142, hsa-miR-3150a-3p, hsa-miR-3151-3p, hsa-miR-3157-5p, hsa-miR-3158-3p, hsa-miR-3175, hsa-miR-3180-5p, hsa-miR-3184-5p, hsa-miR-3187-5p, hsa-miR-3189-5p, hsa-miR-324-3p, hsa-miR-324-5p, hsa-miR-330-5p, hsa-miR-335-5p, hsa-miR-339-5p, hsa-miR-33a-3p, hsa-miR-340-5p, hsa-miR-34a-3p, hsa-miR-3529-3p, hsa-miR-3529-5p, hsa-miR-3609, hsa-miR-3613-3p, hsa-miR-3615,
hsa-miR-3616-5p, hsa-miR-3619-5p, hsa-miR-3622a-3p, hsa-miR-3622a-5p, hsa-miR-3622b-3p, hsa-miR-3649, hsa-miR-3651, hsa-miR-3663-5p, hsa-miR-3664-5p, hsa-miR-3666, hsa-miR-3672, hsa-miR-3689a-3p, hsa-miR-3689a-5p, hsa-miR-3689b-3p, hsa-miR-3689b-5p, hsa-miR-3689c, hsa-miR-3689e, hsa-miR-3689f, hsa-miR-371a-5p, hsa-miR-371b-5p, hsa-miR-372-5p, hsa-miR-373-5p, hsa-miR-378a-3p, hsa-miR-378a-5p, hsa-miR-379-5p,
hsa-miR-383-3p, hsa-miR-3913-5p, hsa-miR-3920, hsa-miR-3929, hsa-miR-3934-3p, hsa-miR-3934-5p, hsa-miR-3942-5p, hsa-miR-3943, hsa-miR-410-3p, hsa-miR-423-5p, hsa-miR-425-5p, hsa-miR-4252, hsa-miR-4269, hsa-miR-4274, hsa-miR-4279, hsa-miR-4291, hsa-miR-4295, hsa-miR-4298, hsa-miR-4307, hsa-miR-4323, hsa-miR-4324, hsa-miR-4330, hsa-miR-4420, hsa-miR-4423-5p, hsa-miR-4424,
hsa-miR-4432, hsa-miR-4433b-3p, hsa-miR-4438, hsa-miR-4451, hsa-miR-4477a, hsa-miR-4478, hsa-miR-450a-1-3p, hsa-miR-4514, hsa-miR-451b, hsa-miR-452-5p, hsa-miR-4522, hsa-miR-4530, hsa-miR-4534, hsa-miR-454-3p, hsa-miR-4649-3p, hsa-miR-4650-3p, hsa-miR-4650-5p, hsa-miR-4651, hsa-miR-4659a-3p, hsa-miR-4659b-3p, hsa-miR-4660, hsa-miR-4676-3p, hsa-miR-4677-3p, hsa-miR-4679, hsa-miR-4688,
hsa-miR-4691-3p, hsa-miR-4692, hsa-miR-4694-3p, hsa-miR-4696, hsa-miR-4703-5p, hsa-miR-4712-3p, hsa-miR-4715-3p, hsa-miR-4720-3p, hsa-miR-4721, hsa-miR-4722-3p, hsa-miR-4728-5p, hsa-miR-4729, hsa-miR-4731-5p, hsa-miR-4742-5p, hsa-miR-4749-3p, hsa-miR-4760-5p, hsa-miR-4787-3p, hsa-miR-4793-3p, hsa-miR-4795-5p, hsa-miR-4796-3p, hsa-miR-4797-5p, hsa-miR-485-5p, hsa-miR-488-5p, hsa-miR-489-3p, hsa-miR-491-5p,
hsa-miR-5001-3p, hsa-miR-5007-5p, hsa-miR-5008-3p, hsa-miR-5008-5p, hsa-miR-5011-5p, hsa-miR-506-5p, hsa-miR-508-5p, hsa-miR-5089-5p, hsa-miR-513b-5p, hsa-miR-515-5p, hsa-miR-5189-5p, hsa-miR-5194, hsa-miR-5197-5p, hsa-miR-519a-3p, hsa-miR-519b-3p, hsa-miR-519c-3p, hsa-miR-519d-3p, hsa-miR-519d-5p, hsa-miR-519e-5p, hsa-miR-520a-5p, hsa-miR-522-3p, hsa-miR-525-5p, hsa-miR-526b-3p, hsa-miR-544b, hsa-miR-545-3p,
hsa-miR-548a-5p, hsa-miR-548ab, hsa-miR-548ad-5p, hsa-miR-548ae-5p, hsa-miR-548ah-5p, hsa-miR-548ak, hsa-miR-548am-5p, hsa-miR-548ap-5p, hsa-miR-548aq-5p, hsa-miR-548ar-5p, hsa-miR-548as-5p, hsa-miR-548au-5p, hsa-miR-548ay-5p, hsa-miR-548az-5p, hsa-miR-548b-5p, hsa-miR-548bb-5p, hsa-miR-548c-5p, hsa-miR-548d-5p, hsa-miR-548h-5p, hsa-miR-548i, hsa-miR-548j-5p, hsa-miR-548n, hsa-miR-548o-5p, hsa-miR-548p, hsa-miR-548t-5p,
hsa-miR-548w, hsa-miR-548y, hsa-miR-549a-3p, hsa-miR-550b-2-5p, hsa-miR-5589-5p, hsa-miR-559, hsa-miR-5590-3p, hsa-miR-5690, hsa-miR-5692a, hsa-miR-5694, hsa-miR-5695, hsa-miR-5696, hsa-miR-573, hsa-miR-582-5p, hsa-miR-586, hsa-miR-593-5p, hsa-miR-607, hsa-miR-608, hsa-miR-612, hsa-miR-6131, hsa-miR-615-3p, hsa-miR-616-5p, hsa-miR-619-5p, hsa-miR-636, hsa-miR-640,
hsa-miR-6499-3p, hsa-miR-6501-3p, hsa-miR-6501-5p, hsa-miR-6504-3p, hsa-miR-6506-5p, hsa-miR-6510-3p, hsa-miR-6511a-5p, hsa-miR-6512-3p, hsa-miR-6513-5p, hsa-miR-6514-3p, hsa-miR-653-3p, hsa-miR-654-3p, hsa-miR-660-3p, hsa-miR-661, hsa-miR-665, hsa-miR-670-5p, hsa-miR-6715b-5p, hsa-miR-6720-5p, hsa-miR-6727-3p, hsa-miR-6734-5p, hsa-miR-6737-3p, hsa-miR-6738-5p, hsa-miR-6743-3p, hsa-miR-6743-5p, hsa-miR-6746-5p,
hsa-miR-6747-3p, hsa-miR-6751-5p, hsa-miR-6752-5p, hsa-miR-6756-5p, hsa-miR-6758-3p, hsa-miR-676-3p, hsa-miR-6763-5p, hsa-miR-6766-5p, hsa-miR-6767-3p, hsa-miR-6769a-3p, hsa-miR-6769b-5p, hsa-miR-6771-5p, hsa-miR-6773-3p, hsa-miR-6778-3p, hsa-miR-6779-5p, hsa-miR-6780a-5p, hsa-miR-6781-3p, hsa-miR-6785-5p, hsa-miR-6787-3p, hsa-miR-6788-5p, hsa-miR-6790-3p, hsa-miR-6799-5p, hsa-miR-6803-5p, hsa-miR-6807-5p, hsa-miR-6809-5p,
hsa-miR-6811-3p, hsa-miR-6814-5p, hsa-miR-6821-3p, hsa-miR-6825-5p, hsa-miR-6835-5p, hsa-miR-6842-5p, hsa-miR-6843-3p, hsa-miR-6847-3p, hsa-miR-6848-3p, hsa-miR-6849-3p, hsa-miR-6856-3p, hsa-miR-6858-3p, hsa-miR-6860, hsa-miR-6864-3p, hsa-miR-6869-5p, hsa-miR-6875-3p, hsa-miR-6879-3p, hsa-miR-6883-5p, hsa-miR-6884-5p, hsa-miR-6888-3p, hsa-miR-6889-3p, hsa-miR-7106-5p, hsa-miR-7107-5p, hsa-miR-7110-5p, hsa-miR-7151-3p,
hsa-miR-7157-3p, hsa-miR-7160-5p, hsa-miR-744-3p, hsa-miR-744-5p, hsa-miR-760, hsa-miR-761, hsa-miR-764, hsa-miR-766-3p, hsa-miR-769-3p, hsa-miR-7703, hsa-miR-7977, hsa-miR-802, hsa-miR-8055, hsa-miR-8061, hsa-miR-8082, hsa-miR-873-3p, hsa-miR-873-5p, hsa-miR-877-3p, hsa-miR-877-5p, hsa-miR-885-3p, hsa-miR-887-5p, hsa-miR-890, hsa-miR-891a-3p, hsa-miR-892c-3p, hsa-miR-892c-5p,
hsa-miR-92a-2-5p, hsa-miR-93-5p, hsa-miR-939-5p, hsa-miR-942-5p, hsa-miR-95-5p, hsa-miR-96-3p, hsa-miR-96-5p, hsa-miR-99a-5p

microRNA set: maturation of LSU-rRNA from tricistronic rRNA transcript (SSU-rRNA, 5.8S rRNA, LSU-rRNA) (GO:0000463)
